# Hepatitis, Drug-Induced

Organism: Homo sapiens
Source: DisGeNET, curated associations
Class: Disease or Syndrome

Associated genes (404):
CA3, ABCB1, CYP2E1, NAT2, CYP2B6, NFE2L2, TNF, ACTB, ACTN4, ADAM8, AGT, AHR, ALB, ALDH9A1, ALDOB, AMBP, ANXA2, ANXA6, APOA1, APOE, APOH, ARG1, ARNT, BAX, BDH1,
BDKRB2, BLVRB, BTD, SERPING1, C3, CANX, CAT, SERPINA6, CDC25B, CDS1, CHRM3, CKB, CLU, ABCC2, COL3A1, CP, CPS1, CRP, CSF3, CTNNB1, CTSE, CYP1A2, CYP2A6, CYP2C19, CYP2C9,
CYP3A4, CYP8B1, DBT, DDB1, GADD45A, DHFR, DLAT, DSC2, E2F1, ECHS1, EIF4EBP2, CELA1, ENO1, EPHX1, ERN1, F3, ACSL1, FASN, FGA, FLT1, FMO3, NR5A2, GC, GDI1, GCLC,
GCLM, GOT1, GPD1, GRK4, GPT, CXCL1, GSN, GSR, GSTA4, GSTM1, GSTM2, GSTM3, GSTM4, GSTP1, GSTT1, HADHA, CFH, HLA-A, HLA-B, HLA-DQB1, HLA-DRB1, HMGB1, HMOX1, HPD, HPX,
HRH2, HSPA5, IFNA2, IFNG, IGF1, IL1A, IL1B, IL4, IL6, IL11, IL17A, IL18, CXCL10, IRAK1, ITPR1, JUND, KNG1, KRT8, KRT18, LBP, LCN2, LGALS3, FADS1, LTF, MAT1A,
DNAJB9, MDH1, ME1, MAP3K5, MMP2, MMP9, ABCC1, MST1, MST1R, MTHFR, NDUFS3, NME2, NOTCH1, PNP, OGDH, P4HB, PAH, PC, PCOLCE, PCYT1A, PDK4, PGM1, PLAT, PLG, PLS3,
POLG, POLR2G, PON1, PPARA, MED1, PRKCD, PRKDC, PTGS2, PYGL, PZP, RASA1, RBP1, S100A11, CCL2, SHC1, SLPI, SOD1, SOD2, SOD3, SORD, SORL1, SPP1, SRP72, SULT1E1, SULT2B1,
SUOX, TALDO1, TBXA2R, TF, NR2F2, TGFBR1, TLR5, CCT3, TTR, COL14A1, VEGFA, VIM, VWF, TUBA1A, IL1R2, REEP5, USP5, ACOX3, TAGLN2, NR0B2, PEX11A, GGH, NR1I2, WASL, SELENBP1,
F2RL3, RGN, AIFM1, FCMR, LRAT, NREP, ADIPOQ, SLC22A8, FADS2, GSTO1, ATG5, GDA, EDEM1, PUM1, PAN2, XYLB, NR1I3, NR1H4, ABI1, NR1H3, ACTR3, AASS, BPNT1, TUBB4B, CAP1,
PDLIM5, PNRC1, IMMT, RIPK3, PARK7, CCT5, GANAB, BRD4, PANX1, HACL1, SLC13A4, HAVCR1, EIF2AK1, ERLEC1, CFAP20, NOX4, IL22, TMED7, LAP3, HAO2, ATP6V1D, DHRS7, SPIN2A, UGT1A9, OCIAD1,
TMEM38B, ECHDC1, DNAJC12, MCCC1, COQ9, SENP2, TCTN1, UBA5, UNC93B1, MAP1LC3B, SESN2, SLC10A7, TMEM164, TMEM117, DGAT2, ATOH8, CADPS2, SNX18, RDH13, SGF29, SLC25A29, MTPN, CCDC80, NFXL1, ALDH1L2,
PPTC7, ZDHHC23, PTF1A, H19, MALAT1, MIRLET7B, MIRLET7C, MIRLET7D, MIRLET7G, MIRLET7I, MIR100, MIR107, MIR10A, MIR10B, MIR1-1, MIR122, MIR125B1, MIR125B2, MIR130A, MIR130B, MIR132, MIR141, MIR142, MIR143, MIR148A,
MIR149, MIR150, MIR152, MIR17, MIR18A, MIR181C, MIR188, MIR191, MIR192, MIR193A, MIR194-1, MIR19A, MIR200C, MIR21, MIR210, MIR217, MIR218-1, MIR22, MIR221, MIR222, MIR23A, MIR23B, MIR27B, MIR29B2, MIR29C,
MIR301A, MIR30A, MIR30B, MIR320A, MIR34A, MIR34C, MIR93, MIR99A, SULT1C3, MIR328, MIR335, MIR337, MIR338, MIR342, MIR345, MIR367, MIR361, MIR378A, MIR423, MIR362, MIR452, MIR410, MIR193B, MIR497, MIR499A,
MIR503, MIR505, MIR483, MIR484, MIR455, MIR33B, MIR421, MIR532, MIR574, MIR589, MIR592, MIR625, MIR627, MIR629, MIR651, MIR660, CCR2, MIR766, MIR744, MIR877, MIR885, MIR1468, MIR1246, MIR1247, MIR1249,
MIR1307, MIR1306, MIR1285-1, MIR1291, MIR1260A, MIR1304, MIR1290, MIR1303, MIR764, MIR378C, MIR1260B, MIR3615, MIR4448, MIR4507, MIR151B, MIR4516, MIR378I, MIR3591, MIR4492, MIR1343, MIR5588, MIR5196, MIR6815, MIR6852, MIR7704,
MIR4433B, MIR7977, MIR1273H, MIR6741

UMLS: C1262760
